microRNA set: SH3PXD2B
Species: Homo sapiens
Database: miEAA, NPInter mature

microRNAs (15):
hsa-miR-1-3p hsa-miR-100-3p hsa-miR-127-3p hsa-miR-1537-3p hsa-miR-181a-3p hsa-miR-206 hsa-miR-224-3p hsa-miR-29a-3p hsa-miR-29b-2-5p hsa-miR-29c-3p hsa-miR-323a-3p hsa-miR-505-3p hsa-miR-522-3p hsa-miR-548l hsa-miR-613
